Organism: Homo sapiens
Source: Harmonizome dataset DisGeNET Gene-Disease Associations
Set type: disease
Association: gene-disease associations curated from genetic association studies
Measurement: genetic association by data aggregation from genome-wide association and other genetic association studies

Genes (31):
ABCA12, ALDH3A2, ALOX12B, ALOXE3, CAPN12, CERS3, CST6, CYB5A, CYP4F22, DMKN, EBP, ELOVL4, FLG, GATA3, GBA1, IL17A, IL22, IL2RB, LIPN, LORICRIN, LOX, NIPAL4, NSDHL, PNPLA1, SDR9C7,
SLC27A4, SPINK5, ST14, STS, SULT2B1, TGM1

Set: Ichthyosiform Erythroderma, Congenital
Link: https://www.disgenet.org/browser/0/1/0/C0079583
